Disease: Combined immunodeficiency due to DOCK8 deficiency
Species: Homo sapiens
Database: Orphanet rare diseases and associated genes
Description: Combined immunodeficiency due to dedicator of cytokinesis 8 protein (DOCK8) deficiency is a form of T and B cell immunodeficiency characterized by recurrent cutaneous viral infections, susceptibility to cancer and elevated serum levels of immunoglobulin E (IgE).
Identifier: ORPHA:217390
Parent terms: is a Rare immune disease with inflammatory bowel disease; is a Combined immunodeficiency with low B cells and hypogammaglobulinemia

Associated genes (1):
- DOCK8 (dedicator of cytokinesis 8): disease-causing germline mutation(s)
